TUB human tf ARCHS4 coexpression
Homo sapiens, Enrichr library ARCHS4 TFs Coexp

Set type: genes whose expression correlates most with the named gene across public RNA-seq samples
Resource: http://amp.pharm.mssm.edu/archs4

Genes (299):
ABAT, ABI2, ADAM11, ADAM22, ADAM23, ADCY1, ADCYAP1R1, ADD2, ADGRB2, ADGRL1, ADGRL3, AGAP1, AKT3, ANK2, APBA1, APBA2, APBB1, APC, APC2, APLP1, APP, ARHGAP21, ARHGEF25, ARHGEF4, ARHGEF9,
ARNT2, ASPNAT, ASTN1, ATCAY, ATP1A3, ATP1B2, ATP2B2, ATP6V0A1, ATP8A2, ATP9A, B3GAT1, B4GALNT4, B4GAT1, BMERB1, BRSK1, BRSK2, BSN, C11orf87, C14orf132, CACNA1B, CACNG7, CADM2, CADM3, CADM4, CAMSAP2,
CAMTA1, CASKIN1, CBX5, CDK5R1, CDK5R2, CELF3, CERS1, CHD5, CHL1, CHN1, CHRNB2, CLCN4, CLIP3, CLSTN1, CLVS2, CNTFR, CNTN1, CNTNAP1, CNTNAP2, CORO2B, CPLX2, CRMP1, CSPG5, CSRNP3, CTIF,
CTNNA2, CTNND2, CTTNBP2, CXADR, DCLK1, DCLK2, DIRAS1, DIRAS2, DLG2, DLG4, DLGAP1, DNAJC6, DNM1, DOCK3, DPYSL2, DPYSL3, DPYSL5, DSCAML1, DYNC1LI2, DZIP1, ELMOD1, ENC1, ENO2, FAIM2, FAM131B,
FAM163B, FAM168A, FAM219A, FEZ1, FMNL2, FXYD6, GABBR1, GABRB3, GALNT13, GALNT17, GDAP1, GDI1, GNAO1, GPR162, GPRASP1, GPRC5B, GPRIN1, GRIA2, GRIN1, GRM5, HPCAL4, ITSN1, JPH3, JPH4, KALRN,
KAZN, KBTBD11, KCNA2, KCNC2, KCNJ10, KCNJ4, KCNJ9, KCNQ2, KIAA1549L, KIDINS220, KIF1A, KIF1B, KIF21A, KIF3C, KIF5A, KIF5C, KLC1, KNDC1, LHFPL4, LMTK3, LONRF2, LRRC7, LSAMP, MAGED4B, MAP1A,
MAP1B, MAP2, MAPK10, MAPK4, MAPK8IP1, MAPK8IP2, MAPRE3, MAPT, MCF2L, MEGF8, MEIS3, MTSS2, MYEF2, MYH10, MYT1L, NAPB, NBEA, NCAM1, NCAN, NCDN, NCS1, NDFIP1, NDRG4, NFASC, NGRN,
NLGN2, NMNAT2, NOL4, NPTXR, NREP, NRXN2, NTM, NTRK3, NUDT3, NYAP1, OLFM1, OPCML, PAFAH1B1, PALM, PCDH10, PCDHGC3, PDZD4, PFN2, PHF24, PHYHIP, PIP4K2B, PLPPR4, PNMA2, PNMA8A, PNMA8B,
PODXL2, PPFIA2, PPP2R2B, PPP2R2C, PREPL, PRRT2, PSD, PSD2, PSD3, PTPRD, PTPRS, RAB3A, RAB6B, RBFOX2, RCAN2, REEP2, RGMA, RGS11, RIMS3, RIMS4, RP3-403A15.5, RP5-1187M17.10, RPH3A, RTN1, RTN3,
RTN4, RUFY3, RUNDC3A, SCAMP5, SCD5, SCN2A, SCN3B, SCN8A, SEPTIN3, SEPTIN5, SEZ6L, SGIP1, SH3GL2, SHANK2, SHC3, SHTN1, SLAIN1, SLC12A5, SLC17A7, SLC22A17, SLC6A17, SLC8A2, SNAP25, SNAP91, SPTAN1,
SPTBN4, SRCIN1, SRRM4, STMN1, STMN3, STOX2, STXBP1, SULT4A1, SV2A, SV2B, SYN1, SYN2, SYNGR1, SYP, SYT1, SYT11, THRA, TMEFF1, TMEM151B, TMEM178A, TMEM178B, TMEM59L, TMOD2, TNKS, TNR,
TP53BP1, TPPP, TRIM2, TRIM67, TRIM9, TSPAN7, TTBK1, TTC3, TUBA1A, TUBB2B, TUBB4A, UCHL1, UNC13A, USP11, USP22, VANGL2, VSNL1, VSTM2L, WASF1, WASF3, YWHAE, ZDHHC22, ZIC1, ZNF532
